Organism: Homo sapiens
Source: Harmonizome dataset HMDB Metabolites of Enzymes
Set type: metabolite
Association: protein-metabolite associations by manual literature curation
Measurement: association by literature curation

Genes (34):
MOGAT1, APOE, PNPLA4, DGAT1, P4HB, PNLIP, APOA1, MTTP, PNLIPRP2, CPT1A, MOGAT2, LPL, LIPG, PLB1, CD36, LIPF, CEL, PNPLA3, LIPC, CETP, LIPA, MGLL, APOB, SLC27A1, APOA4,
APOA5, CPT1B, PNLIPRP1, MOGAT3, CPT2, LIPE, APOC3, DGAT2, CES1

Set: TG(15:0/22:5(4Z,7Z,10Z,13Z,16Z)/20:3n6)
Link: http://www.hmdb.ca/metabolites/HMDB43615
